Organism: Homo sapiens
Source: miEAA, NPInter mature

microRNAs (2):
- hsa-miR-331-3p
- hsa-miR-4326

microRNA set: CYTH4
